S-12363
Homo sapiens, Probes & Drugs

Targets (15):
- TUBA3C (tubulin alpha 3c): biochemical pActivity 6.1
- TUBA1C (tubulin alpha 1c): biochemical pActivity 6.1
- TUBB3 (tubulin beta 3 class III): biochemical pActivity 6.1
- TUBB6 (tubulin beta 6 class V): biochemical pActivity 6.1
- TUBB8 (tubulin beta 8 class VIII): biochemical pActivity 6.1
- TUBB1 (tubulin beta 1 class VI): biochemical pActivity 6.1
- TUBA1A (tubulin alpha 1a): biochemical pActivity 6.1
- TUBB4B (tubulin beta 4B class IVb): biochemical pActivity 6.1
- TUBA1B (tubulin alpha 1b): biochemical pActivity 6.1
- TUBB (tubulin beta class I): biochemical pActivity 6.1
- TUBB2B (tubulin beta 2B class IIb): biochemical pActivity 6.1
- TUBB2A (tubulin beta 2A class IIa): biochemical pActivity 6.1
- TUBA4A (tubulin alpha 4a): biochemical pActivity 6.1
- TUBB4A (tubulin beta 4A class IVa): biochemical pActivity 6.1
- TUBA3E (tubulin alpha 3e): biochemical pActivity 6.1
